Organism: Homo sapiens
Source: miEAA, NPInter mature

microRNAs (3):
- hsa-miR-3167
- hsa-miR-486-3p
- hsa-miR-876-5p

microRNA set: NONHSAG053848
